mRNA guanylyltransferase activity
Caenorhabditis elegans, Gene Ontology annotations

Catalysis of the reaction: GTP + (5')pp-Pur-mRNA = diphosphate + G(5')ppp-Pur-mRNA; G(5')ppp-Pur-mRNA is mRNA containing a guanosine residue linked 5' through three phosphates to the 5' position of the terminal residue.

Identifier: GO:0004484
Synonyms: GTP:mRNA guanylyltransferase activity
Parent terms: is a RNA guanylyltransferase activity
Aspect: molecular function
Evidence codes: IBA biological aspect of ancestor; IEA electronic annotation

Genes annotated directly (1):
- cel-1 (mRNA guanylyltransferase): enables, IEA; IBA
